Organism: Candida parapsilosis CDC317
Source: Gene Ontology annotations
Aspect: molecular function
Evidence codes: IEA electronic annotation

Genes annotated directly: enables, IEA (33):
- MTO1 (tRNA modification protein)
- CPAR2_807180 (uncharacterized protein)
- DLD1 (Dld1p)
- POX1-3 (acyl-CoA oxidase)
- ERG1 (squalene monooxygenase)
- PXP2 (Pxp2p)
- LPD1 (dihydrolipoyl dehydrogenase)
- SDH12 (Sdh12p)
- ALO1 (D-arabinono-1,4-lactone oxidase)
- CPAR2_807730 (FAD-binding oxidoreductase)
- CPAR2_104940 (uncharacterized protein)
- CPAR2_207130 (flavin-containing monooxygenase)
- SMM1 (Smm1p)
- CPAR2_210910 (tRNA dihydrouridine synthase)
- CPAR2_807720 (uncharacterized protein)
- CPAR2_204430 (GMC family oxidoreductase)
- DUS4 (tRNA dihydrouridine synthase)
- GLR1 (glutathione-disulfide reductase)
- CPAR2_700040 (uncharacterized protein)
- CPAR2_201240 (uncharacterized protein)
- CPAR2_207110 (flavin-containing monooxygenase)
- CPAR2_207100 (flavin-containing monooxygenase)
- CPAR2_109770 (N,N-dimethylaniline monooxygenase)
- CPAR2_806250 (tRNA dihydrouridine synthase)
- CPAR2_207090 (flavin-containing monooxygenase)
- CPAR2_807710 (uncharacterized protein)
- AIP2 (D-lactate dehydrogenase)
- COQ6 (putative N,N-dimethylaniline monooxygenase)
- CPAR2_807740 (FAD-binding oxidoreductase)
- CPAR2_204420 (uncharacterized protein)
- CPAR2_103150 (flavin-containing monooxygenase)
- GLT1 (glutamate synthase (NADH))
- CPAR2_103140 (flavin-containing monooxygenase)

Further genes annotated to more specific terms (9):
- MNX3
- MNX2
- BNA4 (kynurenine 3-monooxygenase)
- IFG3 (Ifg3p)
- ERO1 (ER oxidoreductin)
- MNX1
- DAO2 (Dao2p)
- DAO1 (Dao1p)
- ARH2 (NADPH-adrenodoxin reductase)

GO term: flavin adenine dinucleotide binding
Binding to FAD, flavin-adenine dinucleotide, the coenzyme or the prosthetic group of various flavoprotein oxidoreductase enzymes, in either the oxidized form, FAD, or the reduced form, FADH2.
Identifier: GO:0050660
Synonyms: FAD or FADH2 binding; flavine-adenine dinucleotide binding
Parent terms: is a nucleotide binding; is a anion binding
Child terms with annotated genes: FAD binding (15)
